# Olfactory receptors, family 6 (OR6)

Organism: Homo sapiens
Source: HGNC gene groups

Members (51):
OR6A2 OR6B1 OR6B2 OR6B3 OR6C1 OR6C2 OR6C3 OR6C4 OR6C5P OR6C6 OR6C64P OR6C65 OR6C66P OR6C68 OR6C69P OR6C70 OR6C71P OR6C72P OR6C73P OR6C74 OR6C75 OR6C76 OR6C7P OR6D1P OR6E1P
OR6F1 OR6J1 OR6K1P OR6K2 OR6K3 OR6K4P OR6K5P OR6K6 OR6L1P OR6L2P OR6M1 OR6M2P OR6M3P OR6N1 OR6N2 OR6P1 OR6Q1 OR6R1P OR6R2P OR6S1 OR6T1 OR6U2P OR6V1 OR6W1P OR6X1
OR6Y1

Identifier: HGNC group 153
Parent terms: subgroup of Olfactory receptors (OR)
